Organism: Rattus norvegicus
Source: Gene Ontology annotations
Aspect: molecular function
Evidence codes: IEA electronic annotation

Genes annotated directly (2):
- Hmgcl (3-hydroxy-3-methylglutaryl-CoA lyase): enables, IEA
- Hmgcll1 (3-hydroxy-3-methylglutaryl-CoA lyase like 1): enables, IEA

Further genes annotated to more specific terms (4):
- Clybl (citramalyl-CoA lyase)
- Hoga1 (4-hydroxy-2-oxoglutarate aldolase 1)
- Npl (N-acetylneuraminate pyruvate lyase)
- Tyw1 (tRNA-yW synthesizing protein 1 homolog)

GO term: oxo-acid-lyase activity
Catalysis of the cleavage of a C-C bond by other means than by hydrolysis or oxidation, of a 3-hydroxy acid.
Identifier: GO:0016833
Synonyms: oxo-acid lyase activity; oxoacid lyase activity
Parent terms: is a carbon-carbon lyase activity
Child terms with annotated genes: hydroxymethylglutaryl-CoA lyase activity (2); (R,S)-4-hydroxy-2-oxoglutarate aldolase activity (1); N-acetylneuraminate lyase activity (1); (S)-citramalyl-CoA lyase activity (1); tRNA-4-demethylwyosine synthase activity (1)
